mitochondrial seryl-tRNA aminoacylation
Gallus gallus, Gene Ontology annotations

The process of coupling serine to seryl-tRNA in a mitochondrion, catalyzed by seryl-tRNA synthetase. In tRNA aminoacylation, the amino acid is first activated by linkage to AMP and then transferred to either the 2'- or the 3'-hydroxyl group of the 3'-adenosine residue of the tRNA.

Identifier: GO:0070158
Parent terms: is a seryl-tRNA aminoacylation; is a tRNA aminoacylation for mitochondrial protein translation
Aspect: biological process
Evidence codes: IBA biological aspect of ancestor

Genes annotated directly (1):
- SARS2 (seryl-tRNA synthetase 2, mitochondrial): involved in, IBA
